Regulator (lncRNA or gene): AL355711
Species: Homo sapiens
Database: LncTarD

Positively regulated targets (1):
- ABCG1 (ATP binding cassette subfamily G member 1): Atherosclerosis, transcriptional regulation, cell migration(+);cancer progression(+); PMID 34608503
